ADA2 (adenosine deaminase 2)
Homo sapiens, GTRD 20.06

Method: at least one ChIP-seq meta-cluster of the factor in the promoter, -1000 to +100 bp from the transcription start site

Bound genes (999):
AAK1, AAR2, ABCB9, ABHD13, ABRAXAS1, AC004908.2, AC005786.2, AC008572.1, AC012313.9, AC015795.1, AC016738.1, AC025766.1, AC078909.1, AC092171.4, AC100835.1, AC112220.2, AC116667.1, AC118553.1, AC131235.3, AC233992.3, ACAD11, ACOT13, ACP2, ACSF3, ADAP1,
ADAP2, ADAT2, ADGRA2, ADPRHL1, AFG2B, AGK, AGK-DT, AGO3, AIFM2, AKR1B1, AL031665.2, AL109976.1, AL137856.1, AL162171.1, AL353708.3, AL358933.1, AL592166.1, ALG10, ALG10B, ALG3, ALKBH3, AMDHD1, AMDHD2, AMOTL1, ANAPC5,
ANAPC7, ANKRD40, ANTKMT, ANXA2, ANXA4, AP1G1, AP3S2, AP4M1, AP5Z1, APBA3, APEX1, AQR, ARHGAP1, ARL6IP4, ARMC7, ARMH3, ARPC5L, ASPNAT, ATG5, ATL2, ATP13A4, ATP5PF, ATP6V1G2, ATP6V1G2-DDX39B, ATPAF1,
ATR, AURKAIP1, B3GALT9, B4GALT7, BANF1, BANP, BASP1, BASP1-AS1, BAZ2A, BBS1, BBS10, BCAT2, BCL11A, BCL6, BCL9, BCL9L, BLOC1S6, BMS1, BMS1P1, BMS1P4, BMS1P4-AGAP5, BORCS8, BRD2, BRF2, BRI3,
BRWD3, BTNL12P, C10orf88, C11orf68, C12orf76, C16orf46, C17orf75, C21orf91, C2CD2L, C3orf38, C8orf33, C8orf44, CABLES2, CACNA1A, CACNG2, CACNG8, CAPNS1, CASKIN2, CCAR2, CCDC106, CCDC159, CCDC38, CCDC57, CCDC97, CCKBR,
CCNC, CCT4, CDC123, CDC16, CDK5RAP1, CDK5RAP3, CEACAM19, CEBPA, CEBPA-DT, CELF4, CELF5, CENPP, CFAP276, CFAP298, CFAP298-TCP10L, CGGBP1, CHAF1A, CHCHD2, CHD2, CLK3, CLOCK, CNBD2, COA5, COA6, COA6-AS1,
COG4, COMMD1, COMMD2, COPS2, COPS4, COPS7B, COQ3, COQ4, COX16, CPLX2, CPSF1, CPVL, CSNK1D, CSNK1E, CSTF2T, CSTPP1, CTDSP2, CTNNA1, CTNNA1-AS1, CUEDC2, CUL4A, CWC27, CXXC4, CYP2A7, CYREN,
CYSRT1, DBN1, DCDC1, DCP1A, DCTN1, DDIT4, DDX1, DDX21, DDX39B, DDX39B-AS1, DDX55, DHX33, DLGAP4, DMAP1, DNAJB12, DNAJC2, DNAJC24, DNAJC25, DNAJC25-GNG10, DNAJC7, DPAGT1, DPH7, DPP9, DPY19L3, DPY19L3-DT,
DPY19L4, DPYSL2, DRAP1, DRG2, DSTYK, DTD1, DTWD1, DUS1L, E2F3, ECE2, ECHDC1, EDC4, EEF1A1, EEF1A1P23, EEF1D, EEF2, EEFSEC, EFCAB7, EIF1AD, EIF2B1, EIF2B5, EIF2D, EIF3D, EIF3F, EIF4A2,
EIF4E2, EIF4G1, EIF4G3, EIF5B, ELAPOR1, ELMOD1, ELOA, EMC4, EME2, EMG1, EMG1-1, ENPP3, ENSG00000064489, ENSG00000100101, ENSG00000139323, ENSG00000141858, ENSG00000158169, ENSG00000196605, ENSG00000196826, ENSG00000200084, ENSG00000215154, ENSG00000218502, ENSG00000221031, ENSG00000223508, ENSG00000225978,
ENSG00000229388, ENSG00000229766, ENSG00000230124, ENSG00000231208, ENSG00000232104, ENSG00000233885, ENSG00000234688, ENSG00000235354, ENSG00000243479, ENSG00000245059, ENSG00000245322, ENSG00000245526, ENSG00000245910, ENSG00000246250, ENSG00000248515, ENSG00000248925, ENSG00000250299, ENSG00000253603, ENSG00000254732, ENSG00000254929, ENSG00000255198, ENSG00000255508, ENSG00000255513, ENSG00000256028, ENSG00000258285,
ENSG00000258790, ENSG00000258957, ENSG00000259467, ENSG00000259522, ENSG00000259943, ENSG00000260170, ENSG00000260778, ENSG00000262099, ENSG00000265342, ENSG00000267001, ENSG00000267740, ENSG00000269590, ENSG00000270024, ENSG00000271040, ENSG00000272250, ENSG00000272277, ENSG00000274430, ENSG00000274915, ENSG00000276784, ENSG00000278922, ENSG00000279140, ENSG00000279539, ENSG00000279599, ENSG00000279637, ENSG00000279901,
ENSG00000283590, EPCIP-AS1, ERCC6L2, ERCC6L2-AS1, ERI1, ERP44, EVX2, EXD2, EXD3, EXOSC3, EXOSC4, FAM120A, FAM120AOS, FAM168A, FAM220A, FAM227B, FAM228B, FAM241A, FANCM, FBXL14, FBXO22, FBXW2, FBXW8, FEM1B, FGF7,
FGFBP3, FKBP10, FKBP3, FLI1, FOSL2, FOXI1, FOXN3, FOXS1, FRA10AC1, FZD1, FZD2, G0S2, GABPA, GALK2, GALNT16, GAP43, GATA3, GATM, GBA1, GEMIN7, GET4, GFM1, GFM2, GGN, GIN1,
GLIPR1, GLUD1P2, GLUD1P3, GOLGA3, GOLM2, GPBP1L1, GRAMD1B, GRB2, GRPEL2, GSK3A, GSTCD, GTF2H2C, GTF2H3, GTF2H4, GTF3C3, GTF3C5, GTPBP3, GUCD1, H2BC4, HASPIN, HDAC8, HELQ, HEMK1, HERC3, HIRA,
HMGA2, HMGB1, HMGXB3, HNRNPF, HOXC8, HSP90AA1, HSPB9, HUS1, HYCC2, IFT56, IFTAP, IGHMBP2, INO80B, INO80B-WBP1, INPP4B, INTS12, INTS14, INTS5, INVS, IPO4, IPPK, ISM1, ISY1, ISY1-RAB43, ITGAE,
ITGB3BP, JMJD4, JPX, JRK, KAT2A, KBTBD4, KCNJ5, KCTD10, KCTD5, KIAA0586, KIAA0825, KIF22, KLHDC9, KLHL20, KLK10, KMT2A, KMT2B, KMT5B, KNSTRN, KRR1, LAMP1, LAS1L, LDB2, LETM1, LIAS,
LIG4, LINC00244, LINC00667, LINC00853, LINC01132, LINC01410, LINC01547, LINC02142, LINC03057, LINC03065, LMAN2, LMOD1, LOC100507250, LOC105372480, LOC124903629, LOC124903670, LOC124904890, LOC124904917, LOC127814295, LOXL1, LOXL1-AS1, LRRC32, LRRC37A5P, LRRC49, LRRC58,
LSG1, LSM5, LTN1, LZIC, MAD2L2, MAF1, MAGI1, MAIP1, MAMDC2-AS1, MAML2, MAN1A2, MAN2C1, MAP3K10, MAP3K8, MARK4, MBTPS2, MCAT, MCEE, MCM3AP, MCM4, MCM7, MCOLN1, MDGA1, MDH1, MECOM,
MED18, MED22, MED23, MEIS2, METTL15, METTL9, MFAP2, MFSD11, MFSD12, MINPP1, MIR1302-3, MIR1538, MIR3928, MIR7-3, MIR7-3HG, MITD1, MKNK2, MKRN1, MKRN2, MKRN3, MLEC, MNAT1, MNX1, MPHOSPH10, MPLKIP,
MRPL1, MRPL13, MRPL16, MRPL18, MRPL21, MRPL3, MRPL30, MRPL39, MRPL40, MRPL44, MRPL48, MRPL51, MRPL54, MRPL58, MRPS18C, MRPS22, MRPS31, MRPS31P5, MRPS34, MSL1, MST1, MTBP, MTCO3P12, MTERF4, MTG1,
MTHFD2L, MTIF2, MTMR4, MTMR9, MTOR, MTR, MTRF1, MYBL1, NAA20, NAV3, NCAPD2, NCOA2, NDOR1, NDUFA11, NDUFA12, NDUFAF1, NDUFB3, NDUFC2, NDUFC2-KCTD14, NDUFS3, NDUFS7, NELFA, NELFB, NEU3, NFAT5,
NFIA, NFKBIL1, NFYB, NICOL1, NIF3L1, NIPBL, NKAP, NKAPD1, NKAPP1, NME1, NME1-NME2, NMNAT1, NOL12, NOL8, NOP16, NOP2, NORAD, NOSIP, NOXA1, NPAS3, NPLOC4, NR1H2, NR1H3, NR2F1, NR2F1-AS1,
NR2F2, NREP, NRN1, NSA2, NSFL1C, NSL1, NSUN4, NUDCD3, NUDT5, NUF2, NUMBL, NUP107, NUP153, NUP54, NXN, NXT2, OGFOD2, OPA1, OSGEP, OTUD7B, P3H4, PATJ, PAXBP1, PCED1A, PCID2,
PCLAF, PCYT1A, PDCD2, PDCD6, PDCD6IP, PDE6D, PDGFB, PDXK, PEMT, PER1, PEX13, PEX3, PFKM, PGAM5, PGK1, PHB2, PHF20, PHF21A, PHKA2, PIGC, PIGL, PIGQ, PIH1D2, PLEKHA1, PLEKHG3,
PLEKHM3, PLPP6, PMS2P4, POLR1B, POLR1C, POLR3B, PPID, PPIEL, PPIL3, PPIL6, PPIP5K2, PPP1R11, PPP1R9B, PPP2R2A, PPP2R3C, PRDM6, PRDM6-AS1, PRORP, PROX1, PROX1-AS1, PRPF18, PRRG2, PRSS27, PSCA, PSMC2,
PSMD11, PSMF1, PSMG3, PSMG3-AS1, PSTK, PTK2B, PTPN21, PUM1, PUS10, PXK, PYURF, RAB18, RAP2C, RAP2C-AS1, RBBP5, RBBP9, RBM28, RBM3, RESF1, REXO4, RFC4, RFX3, RFXANK, RGS5, RHOXF1P1,
RHOXF1P2, RMP24, RNA5SP283, RNF123, RNF185, RNF220, RNF6, RNFT2, RNPS1, RNU6-1, RNU6-1145P, RNU6ATAC, RNU7-27P, RPL11, RPL13, RPL18, RPL27, RPL27A, RPL29, RPL3, RPL31, RPL32, RPL34P30, RPL35, RPL36,
RPL37, RPL38, RPL5, RPL7, RPL7A, RPL8, RPL9, RPS10, RPS10-NUDT3, RPS14, RPS18, RPS2, RPS20, RPS24, RPS3, RPS3A, RPS4X, RPS7, RPS8, RRP15, RSBN1, RSPH3, RSPO2, RTEL1, RTTN,
RUVBL1, SAR1B, SBDS, SBDSP1, SBK1, SCAND3, SCAND3-AS1, SCN1B, SCRIB, SCRT1, SDHAF3, SEC11A, SEC13, SEC22B, SELENOH, SEMA3A, SENP1, SF3A3, SF3B3, SF3B6, SH2B1, SH2D2A, SHARPIN, SHOX2, SIRAL2,
SLC12A5, SLC12A5-AS1, SLC20A2, SLC24A1, SLC27A5, SLC33A1, SLC35A3, SLC35B1, SLC35H1, SLC39A13, SLC39A3, SLC44A1, SLC4A11, SLC4A1AP, SLCO4A1, SLF1, SLX9, SMG7, SMG7-AS1, SMG8, SMIM19, SMIM20, SMPD2, SNAP25-AS1, SNAP47,
SNHG15, SNORA78, SNORA7A, SNORA9, SNORD15A, SNORD24, SNORD43, SNORD46, SNORD54, SNORD55, SNORD84, SNRNP27, SNRPB, SNRPD1, SNRPD3, SNX16, SOX5, SPAG8, SPDL1, SPHK2, SPRED3, SPRING1, SREK1IP1, SRSF2, SSBP1,
SSBP2, ST6GALNAC6, STARD10, STARD3, STIM2, STK3, STMN3, STMP1, STOML2, STX16, STX16-NPEPL1, STX18, STX18-AS1, STX6, SUGCT, SUGT1, SUGT1-DT, SUPT7L, SYNPO, TACC3, TACO1, TAF12, TAGAP-AS1, TARS2, TATDN3,
TBC1D13, TBC1D19, TCP1, TDP1, TDP2, TECPR1, TEDC1, TEFM, TENM2, TES, TESC, TEX38, TGFB3, TGS1, THAP10, THEM4, THUMPD1, TIGD1, TIGD5, TIGD6, TIMM29, TIMM9, TMA16, TMEM101, TMEM128,
TMEM129, TMEM132A, TMEM203, TMEM222, TMEM242, TMEM41A, TMEM68, TMEM69, TNPO1, TNPO3, TNRC18, TOP3B, TOR1AIP1, TOR1B, TPI1P2, TRABD, TRDMT1, TRIM35, TRIP4, TRMU, TRUB2, TSC22D4, TSEN15, TSEN54, TSLIG3B,
TSPAN10, TSSC4, TTC23L, TTC23L-AS1, TTC4, TUBGCP3, TUBGCP4, TUFM, TUT1, TUT7, TVP23B, TXN2, TXNDC9, TYR, TYW5, UBA5, UBE2I, UBE3B, UBE3C, UBIAD1, UNC50, UQCC1, UQCC6, USP30, USPL1,
UTP3, VARS2, VCPIP1, VPS13B, VPS13B-DT, VPS16, VPS25, VPS36, VPS45, VPS51, VPS52, VPS9D1, VTI1A, VWA8, VWA8-AS1, WARS1, WDPCP, WDR11, WDR11-DT, WDR24, WDR25, WDR31, WDR36, WDR83, WDR83OS,
WEE2-AS1, WNT2B, WRAP53, WSCD1, YBEY, YEATS2, YIPF2, YIPF3, YJU2, YWHAE, YY1, ZBTB11, ZBTB11-AS1, ZBTB20, ZBTB20-AS4, ZBTB45, ZC3HC1, ZCCHC2, ZDHHC6, ZER1, ZFHX3, ZFHX4, ZFHX4-AS1, ZFP62, ZMPSTE24,
ZMYM3, ZNF165, ZNF195, ZNF205, ZNF213-AS1, ZNF276, ZNF302, ZNF384, ZNF391, ZNF396, ZNF408, ZNF410, ZNF461, ZNF462, ZNF490, ZNF517, ZNF549, ZNF561, ZNF561-AS1, ZNF564, ZNF569, ZNF570, ZNF579, ZNF580, ZNF581,
ZNF582, ZNF582-DT, ZNF596, ZNF623, ZNF646, ZNF668, ZNF677, ZNF682, ZNF710, ZNF718, ZNF768, ZNF770, ZNF790, ZNF791, ZNF827, ZNF850, ZNF850-DT, ZSCAN16-AS1, ZSCAN20, ZSCAN22, ZSCAN29, ZSCAN9, ZSWIM2, ZZZ3
